micro
Homo sapiens, Harmonizome dataset GeneRIF Biological Term Annotations

Set type: biological term
Association: gene-biological term associations from literature-supported statements describing functions of genes
Measurement: association by literature curation

Genes (44):
ACVR1B ADIPOQ AMER1 AP1M1 APC BAX BBC3 BCL2L1 CRIPTO DCN DDOST FLT1 FUS GP1BA HBA1 HMGA2 IGF1R IGFBP5 INSR IRS1 ITGA2B ITGB3 KDR LGALS3 MIR125A
MIR145 MIR370 MIR939 MYB OPRM1 PARP1 POU5F1 POU5F1P4 PRKCSH PTPA RAB18 RAB3GAP1 RAB3GAP2 SOX11 STAT3 TBC1D20 TGFB1 VDAC1 VEGFA
